GSC2 (goosecoid homeobox 2)
Homo sapiens, ChEA3 tissue library, hematopoietic

Content: genes co-expressed with the factor in samples of this tissue

Co-expressed genes (300):
OR4B2P, RP11-648M2.1, ADCY5, OR5M2P, RP11-684B2.5, RP11-25D10.1, CYP3A54P, AP000350.8, MRPS6P4, RP3-354J5.3, RP11-507F16.1, RP11-57B24.2, AC008746.9, PDLIM1P2, SIGLEC29P, RP11-69M1.1, CCDC70, ATP6V0CP1, RP11-866E20.1, GRAMD4P1, CTC-559E9.9, HSPD1P8, OR4X2, RBM22P1, MRPL42P3,
RP11-15E1.4, RP11-140K17.2, KRT18P56, OR4B1, TCHHL1, VTI1BP3, OR56A3, RIPPLY1, KRT18P68, RP11-552E4.2, AC004987.10, RP4-675G8.3, TULP3P1, SIGLEC15, BET1P1, CALR3, RP1-229K20.8, VN1R8P, RP11-731D1.1, PRAMEF34P, GIP, RPL13AP, APOBEC4, OR10R2, MORN5,
PIEZO1P2, RP11-510M2.8, OR13Z3P, HSPA8P11, RP5-1065J22.2, RP11-511I11.2, TSSK1A, LMOD3, CAMK2A, OR7G3, RNASE9, RNF133, MARK3P1, CTC-559E9.12, PRSS22, AP000593.5, RAD23BP3, IGLVIV-65, FXYD6P2, ENPP7, FRMPD2B, AC012306.2, PHLDB1, SSX11P, ZNF227,
RP5-1119A7.11, ABC7-481722F1.1, AC010240.3, GFRA3, GLYCAM1, RP11-448N11.2, AC004824.1, AC004824.2, RPL23AP56, CCDC63, ABCF2P1, RP11-339B21.8, SAMD1, SLC25A3P2, SIM1, IFNWP9, ESX1, GLCE, OR4F14P, SDR16C6P, RP11-294O2.1, AC098826.5, EPCIP, TSSK6, RP11-616K22.1,
POTEM, AC006335.11, SMARCE1P4, METTL17, RP11-546B8.1, RP11-680E19.2, PRRG4, FAT1P1, ANKK1, KIF18BP1, RPS27P12, RBMY2HP, RP3-344J20.1, AP000351.13, CTD-3051L14.14, TSPY12P, RP11-630H24.4, RP11-419L9.1, RP11-756P10.1, RP11-10F11.3, PPP2R2DP1, RP11-44K6.5, WASF5P, RPS18P1, OR8X1P,
RP13-75G22.1, ECEL1P3, OR2K2, BPIFA1, RP11-66C24.1, NCAN, TRIM51G, PRSS41, NDUFB11P1, OR7E4P, DUX4L51, RP11-635O16.1, C8B, SOAT2, RP11-685B14.3, KCNJ18, MYO1H, RP11-598G2.1, RPL7P42, RARRES2P7, OR8B2, OR5B19P, AC004837.3, SLC25A18P1, CCDC190,
AL590762.7, OR4A12P, PPP1R1A, ACTN4P1, ARMC8P1, CYSTM1, CTB-49A3.1, RP11-157K17.5, RP11-331H2.3, ANKRD20A10P, EDDM3A, AC009947.5, TAFA3, UGT1A4, IRX1P1, AC000077.2, CCIN, SPACA4, OR2T10, SYNDIG1L, RP11-63N3.2, RP11-297K7.1, CTB-47B8.5, GLDCP1, FCF1P2,
KCNA4, RP11-20B24.3, GAPDHP56, XKRX, AC006483.5, TRAV8-6, RP11-8J9.5, VN1R11P, SAMD4A, ALDOC, BNIP3P4, VIM2P, SLC25A44, MACO1, AC138035.3, LRRC37A14P, OR2B3, RP11-431K24.2, RP11-169K17.2, MT4, PPP3R2, PBX2P1, C3orf36, RTTN, MTCO1P31,
CTD-2350C19.5, TMEM232, RPL9P16, MTND2P14, MBL2, ZNF648, IP6K3, TAS2R60, HMGN2P16, CR392000.1, ADGRA1, ATP5F1EP1, MIX23, RP11-208G20.2, RP11-573D15.1, PDCL2, DAQB-143M3.10, RP11-613G13.1, RP11-810O3.2, PCSK1, RP1-95L4.2, MRPS5P3, RP11-163O19.11, BCL7C, CHCHD2P1,
SHCBP1, NEK2P2, PRAMEF14, NLRP13, LIPG, RP11-112J1.3, GUCY2GP, GCN1, OTOP3, OR2T12, LL0XNC01-131B10.2, OR7E2P, RHOJ, RP11-857B24.2, USP8, RP11-618M23.1, RP11-651J20.1, TSSK1B, CTD-2336H13.1, TNR, RP1-253B10.1, RPS12P2, FTLP1, CD200R1L, C1DP3,
CIR1P2, RP11-756P10.7, RNF183, PRSS40A, HNRNPA1P27, AC005255.5, RP11-603B24.2, RPL9P2, C2orf78, NHSL1, CSN3, AC091492.2, EIF4BP2, GS1-531I17.2, RP11-118D22.3, GPSM3, ARSD, CDIPTOSP, DRD5P2, CTD-2119L1.1, RANP7, GAPDHP49, APOOP2, CH507-145C22.2, PVR,
HEYL, CLCA2, SLC28A1, OR8T1P, EYA4, SCDP1, ENSAP1, RP11-3J11.1, RP11-545A16.3, LTBR, RP11-313E19.1, OFD1P10Y, LYPD1, DHRS1, RP11-552E4.5, AC007256.5, IFNL2, FUCA1P1, RP11-814E24.3, RP11-126O22.3, KICS2, MGAT4D, AC074117.13, ERCC4, GGN
